# negative regulation of G protein-coupled receptor internalization

Organism: Canis lupus familiaris
Source: Gene Ontology annotations
Aspect: biological process
Evidence codes: IEA electronic annotation

Any process that stops, prevents or reduces the frequency, rate or extent of G protein-coupled receptor internalization.

Genes annotated directly (1):
- NECAB2 (N-terminal EF-hand calcium binding protein 2): involved in, IEA

Identifier: GO:1904021
Synonyms: down regulation of G-protein coupled receptor internalization; down-regulation of G-protein coupled receptor internalization; downregulation of G-protein coupled receptor internalization; negative regulation of G-protein coupled receptor internalization
Parent terms: is a negative regulation of receptor internalization; is a regulation of G protein-coupled receptor internalization
Regulates: negatively regulates G protein-coupled receptor internalization
